cardiovascular calcification
Homo sapiens, Harmonizome dataset HPO Gene-Disease Associations

Abnormal calcification in the cardiovascular system. (Human Phenotype Ontology, HP_0011915)

Link: http://compbio.charite.de/hpoweb/showterm?id=HP:0011915
Set type: phenotype
Association: gene-phenotype associations by mapping disease genes to disease phenotypes
Measurement: association by data aggregation

Genes (11):
- GALNT3 (polypeptide N-acetylgalactosaminyltransferase 3)
- FGF23 (fibroblast growth factor 23)
- SMAD6 (SMAD family member 6)
- GBA1 (glucosylceramidase beta 1)
- SLC20A2 (solute carrier family 20 member 2)
- NT5E (5'-nucleotidase ecto)
- ABCC6 (ATP binding cassette subfamily C member 6)
- FBN1 (fibrillin 1)
- ENPP1 (ectonucleotide pyrophosphatase/phosphodiesterase 1)
- KL (klotho)
- HGD (homogentisate 1,2-dioxygenase)
